Organism: Mus musculus
Source: Alliance of Genome Resources disease annotations
Evidence codes: IEA electronic annotation

Associated genes (1):
- Nckap1l (NCK associated protein 1 like): implicated via orthology, IEA based on NCKAP1L (Hsa)

Disease: immunodeficiency 72
A combined immunodeficiency characterized by onset in the first year of life of recurrent infections or systemic inflammation, increased susceptibility to bacterial and viral infections, development of atopy or allergies, hepatosplenomegaly, lymphoproliferation and variable immune cell abnormalities that has material basis in homozygous or compound heterozygous mutation in the NCKAP1L gene on chromosome 12q13.1-q13.2.
Identifier: DOID:0112015
Synonyms: IMD72; immunodeficiency 72 with autoinflammation; immunodeficiency 72 with autoinflammation and lymphoproliferation; NCKAP1L-RELATED CONDITION
Parent terms: is a autosomal recessive disease; is a combined immunodeficiency
